# glycogen phosphorylase activity (GO:0008184)

Organism: Mus musculus
Source: miEAA, GO Annotations indirect mature

microRNAs (1):
mmu-miR-324-3p
